Organism: Dictyostelium discoideum
Source: Gene Ontology annotations
Aspect: molecular function
Evidence codes: IBA biological aspect of ancestor; IEA electronic annotation; ISS sequence or structural similarity

Genes annotated directly (4):
- udkC (adenylate cyclase domain-containing protein): enables, IEA
- udkA: enables, IEA; ISS; IBA
- udkB: enables, IEA; ISS; IBA
- udkD (adenylate cyclase domain-containing protein): enables, IEA

GO term: uridine kinase activity
Catalysis of the reaction: ATP + uridine = ADP + UMP.
Identifier: GO:0004849
Synonyms: uridine phosphokinase activity
Parent terms: is a nucleoside kinase activity
